paliperidone
Homo sapiens, DrugCentral

Targets (28):
- ADRA1A (adrenoceptor alpha 1A): pKi 8.553; gpcr
- ADRA1B (adrenoceptor alpha 1B): pKi 9.155; gpcr
- ADRA2A (adrenoceptor alpha 2A): pKi 7.925; gpcr
- ADRA2B (adrenoceptor alpha 2B): pKi 7.635; gpcr
- ADRA2C (adrenoceptor alpha 2C): pKi 8.195; gpcr
- ADRB1 (adrenoceptor beta 1): pKi 5.301; gpcr
- ADRB2 (adrenoceptor beta 2): pKi 5.301; gpcr
- DRD1 (dopamine receptor D1): pKi 7.387; gpcr
- DRD2 (dopamine receptor D2): antagonist; mechanism of action; pKi 8.47; gpcr
- DRD3 (dopamine receptor D3): pKi 9.046; gpcr
- DRD4 (dopamine receptor D4): pKi 7.265; gpcr
- DRD5 (dopamine receptor D5): pKi 7.538; gpcr
- HRH1 (histamine receptor H1): pKi 8.251; gpcr
- HRH2 (histamine receptor H2): pKi 6.916; gpcr
- HRH4 (histamine receptor H4): pKi 5.061; gpcr
- HTR1A (5-hydroxytryptamine receptor 1A): pKi 6.218; gpcr
- HTR1B (5-hydroxytryptamine receptor 1B): pKi 7.638; gpcr
- HTR1D (5-hydroxytryptamine receptor 1D): pKi 7.721; gpcr
- HTR1E (5-hydroxytryptamine receptor 1E): pKi 5.991; gpcr
- HTR2A (5-hydroxytryptamine receptor 2A): antagonist; mechanism of action; pKi 8.959; gpcr
- HTR2B (5-hydroxytryptamine receptor 2B): pKi 7.209; gpcr
- HTR2C (5-hydroxytryptamine receptor 2C): pKi 7.319; gpcr
- HTR5A (5-hydroxytryptamine receptor 5A): pKi 6.556; gpcr
- HTR6 (5-hydroxytryptamine receptor 6): pKi 5.617; gpcr
- HTR7 (5-hydroxytryptamine receptor 7): pKi 8.569; gpcr
- KCNH2 (potassium voltage-gated channel subfamily H member 2): pIC50 5.89; ion channel
- PTGER3 (prostaglandin E receptor 3): pKi 5; gpcr
- SLC6A4 (solute carrier family 6 member 4): pKi 5.43; transporter
